Organism: Canis lupus familiaris
Source: Gene Ontology annotations
Aspect: biological process
Evidence codes: IEA electronic annotation

Genes annotated directly (1):
- MPO (myeloperoxidase): involved in, IEA

GO term: neutrophil extracellular trap formation
The aggregation, arrangement and bonding together of a set of components to form a neutrophil extracellular trap, a network of extracellular fibers primarily composed of DNA from neutrophils, which bind and neutralizes pathogens.
Identifier: GO:0140645
Parent terms: is a cellular component assembly
